# Congenital Kyphoscoliosis

Organism: Homo sapiens
Source: Harmonizome dataset DisGeNET Gene-Disease Associations
Set type: disease
Association: gene-disease associations curated from genetic association studies
Measurement: genetic association by data aggregation from genome-wide association and other genetic association studies

Genes (150):
- ACP5 (acid phosphatase 5, tartrate resistant)
- ACTA1 (actin alpha 1, skeletal muscle)
- ACTB (actin beta)
- AGRN (agrin)
- AIMP1 (aminoacyl tRNA synthetase complex interacting multifunctional protein 1)
- AIMP2 (aminoacyl tRNA synthetase complex interacting multifunctional protein 2)
- AKT1 (AKT serine/threonine kinase 1)
- ALDH18A1 (aldehyde dehydrogenase 18 family member A1)
- ATAD1 (ATPase family AAA domain containing 1)
- ATP6V0A2 (ATPase H+ transporting V0 subunit a2)
- ATP6V1E1 (ATPase H+ transporting V1 subunit E1)
- ATRX (ATRX chromatin remodeler)
- B3GALT6 (beta-1,3-galactosyltransferase 6)
- B4GALT7 (beta-1,4-galactosyltransferase 7)
- BCOR (BCL6 corepressor)
- BRAF (B-Raf proto-oncogene, serine/threonine kinase)
- CBS (cystathionine beta-synthase)
- CCN6 (cellular communication network factor 6)
- CHAT (choline O-acetyltransferase)
- CHST3 (carbohydrate sulfotransferase 3)
- CLIC2 (CLIC family member 2)
- CLP1 (cleavage factor polyribonucleotide kinase subunit 1)
- COG1 (component of oligomeric golgi complex 1)
- COL12A1 (collagen type XII alpha 1 chain)
- COL13A1 (collagen type XIII alpha 1 chain)
- COL2A1 (collagen type II alpha 1 chain)
- COL5A1 (collagen type V alpha 1 chain)
- CRLF1 (cytokine receptor like factor 1)
- CRPPA (CDP-L-ribitol pyrophosphorylase A)
- CTDP1 (CTD phosphatase 1)
- DLL3 (delta like canonical Notch ligand 3)
- DNA2 (DNA replication helicase/nuclease 2)
- DNMT3A (DNA methyltransferase 3 alpha)
- DSTYK (dual serine/threonine and tyrosine protein kinase)
- EGR2 (early growth response 2)
- ELN (elastin)
- ERCC1 (ERCC excision repair 1, endonuclease non-catalytic subunit)
- ERCC2 (ERCC excision repair 2, TFIIH core complex helicase subunit)
- ERCC6 (ERCC excision repair 6, chromatin remodeling factor)
- EXTL3 (exostosin like glycosyltransferase 3)
- FARS2 (phenylalanyl-tRNA synthetase 2, mitochondrial)
- FBN1 (fibrillin 1)
- FBN2 (fibrillin 2)
- FKBP10 (FKBP prolyl isomerase 10)
- FKBP14 (FKBP prolyl isomerase 14)
- FKRP (fukutin related protein)
- FKTN (fukutin)
- FLNA (filamin A)
- FUT8 (fucosyltransferase 8)
- GAN (gigaxonin)
- GDAP1 (ganglioside induced differentiation associated protein 1)
- GORAB (golgin, RAB6 interacting)
- GPC5 (glypican 5)
- GUSB (glucuronidase beta)
- GZF1 (GDNF inducible zinc finger protein 1)
- H1-4 (H1.4 linker histone, cluster member)
- HACD1 (3-hydroxyacyl-CoA dehydratase 1)
- HGSNAT (heparan-alpha-glucosaminide N-acetyltransferase)
- HLA-B (major histocompatibility complex, class I, B)
- HOXA11 (homeobox A11)
- HOXC10 (homeobox C10)
- HOXD10 (homeobox D10)
- HOXD11 (homeobox D11)
- HRAS (HRas proto-oncogene, GTPase)
- HSPG2 (heparan sulfate proteoglycan 2)
- IKBKG (inhibitor of nuclear factor kappa B kinase regulatory subunit gamma)
- ITGA7 (integrin subunit alpha 7)
- JPH1 (junctophilin 1)
- KCNA1 (potassium voltage-gated channel subfamily A member 1)
- KRAS (KRas proto-oncogene, GTPase)
- KY (kyphoscoliosis peptidase)
- LAMA2 (laminin subunit alpha 2)
- LMNA (lamin A/C)
- LRP5 (LDL receptor related protein 5)
- MAP2K1 (mitogen-activated protein kinase kinase 1)
- MAP3K20 (mitogen-activated protein kinase kinase kinase 20)
- MAPT (microtubule associated protein tau)
- MECP2 (methyl-CpG binding protein 2)
- MEGF8 (multiple EGF like domains 8)
- MESP2 (mesoderm posterior bHLH transcription factor 2)
- MLXIPL (MLX interacting protein like)
- MMP2 (matrix metallopeptidase 2)
- MPZ (myelin protein zero)
- MRPS34 (mitochondrial ribosomal protein S34)
- MYH3 (myosin heavy chain 3)
- MYH7 (myosin heavy chain 7)
- MYL2 (myosin light chain 2)
- MYO9A (myosin IXA)
- NAA10 (N-alpha-acetyltransferase 10, NatA catalytic subunit)
- NDUFS3 (NADH:ubiquinone oxidoreductase core subunit S3)
- NONO (non-POU domain containing octamer binding)
- NOTCH2 (notch receptor 2)
- NRAS (NRAS proto-oncogene, GTPase)
- NSDHL (NAD(P) dependent 3-beta-hydroxysteroid dehydrogenase NSDHL)
- NUP107 (nucleoporin 107)
- PAPSS2 (3'-phosphoadenosine 5'-phosphosulfate synthase 2)
- PAX1 (paired box 1)
- PEX7 (peroxisomal biogenesis factor 7)
- PIEZO2 (piezo type mechanosensitive ion channel component 2)
- PLOD1 (procollagen-lysine,2-oxoglutarate 5-dioxygenase 1)
- PMM2 (phosphomannomutase 2)
- PMP22 (peripheral myelin protein 22)
- PNKP (polynucleotide kinase 3'-phosphatase)
- POLR3A (RNA polymerase III subunit A)
- POMT1 (protein O-mannosyltransferase 1)
- POSTN (periostin)
- PPP1R15B (protein phosphatase 1 regulatory subunit 15B)
- PRX (periaxin)
- PTCH1 (patched 1)
- PTCH2 (patched 2)
- PTPN11 (protein tyrosine phosphatase non-receptor type 11)
- RAB18 (RAB18, member RAS oncogene family)
- RAB23 (RAB23, member RAS oncogene family)
- RAB3GAP1 (RAB3 GTPase activating protein catalytic subunit 1)
- RBM28 (RNA binding motif protein 28)
- RECQL4 (RecQ like helicase 4)
- RPS6KA3 (ribosomal protein S6 kinase A3)
- RYR1 (ryanodine receptor 1)
- SBF2 (SET binding factor 2)
- SELENON (selenoprotein N)
- SEMA6A (semaphorin 6A)
- SETBP1 (SET binding protein 1)
- SLC10A7 (solute carrier family 10 member 7)
- SLC18A3 (solute carrier family 18 member A3)
- SLC1A2 (solute carrier family 1 member 2)
- SLC25A1 (solute carrier family 25 member 1)
- SLC26A2 (solute carrier family 26 member 2)
- SLC5A7 (solute carrier family 5 member 7)
- SMS (spermine synthase)
- SNAP25 (synaptosome associated protein 25)
- SON (SON DNA and RNA binding protein)
- SOX9 (SRY-box transcription factor 9)
- SPART (spartin)
- STAC3 (SH3 and cysteine rich domain 3)
- SUFU (SUFU negative regulator of hedgehog signaling)
- SURF1 (SURF1 cytochrome c oxidase assembly factor)
- SYT2 (synaptotagmin 2)
- TCTN3 (tectonic family member 3)
- TELO2 (telomere maintenance 2)
- TMEM165 (transmembrane protein 165)
- TONSL (tonsoku like, DNA repair protein)
- TPM2 (tropomyosin 2)
- TPM3 (tropomyosin 3)
- TRPV4 (transient receptor potential cation channel subfamily V member 4)
- TTI2 (TELO2 interacting protein 2)
- TUBB3 (tubulin beta 3 class III)
- TUBB4A (tubulin beta 4A class IVa)
- VAMP1 (vesicle associated membrane protein 1)
- WDR45B (WD repeat domain 45B)
- ZMPSTE24 (zinc metallopeptidase STE24)

Link: https://www.disgenet.org/browser/0/1/0/C0345392
